Disease: retinitis pigmentosa 11
Species: Drosophila melanogaster
Database: Alliance of Genome Resources disease annotations
Description: A retinitis pigmentosa that has material basis in mutation in the PRPF31 gene on chromosome 19q13.
Identifier: DOID:0110408
Synonyms: PRPF31-related condition; PRPF31-RELATED DISORDERS; RP11
Parent terms: is a autosomal dominant disease; is a retinitis pigmentosa
Evidence codes: IEA electronic annotation

Associated genes (1):
- Prp31 (Pre-mRNA processing factor 31): implicated, CEA (Prp31<P17>) PMID:33495354; CEA (Df(3L)ED217|Prp31<P17>) PMID:33495354; CEA (P{GD12063}unspecified) PMID:33495354; 2 more | implicated via orthology, IEA based on PRPF31 (Hsa), Prpf31 (Mmu), prp-31 (Cel)
